familial melanoma
Mus musculus, Alliance of Genome Resources disease annotations

Identifier: DOID:6846
Synonyms: CMM; DNS; hereditary cutaneous melanoma; hereditary dysplastic nevus syndrome; MLM
Parent terms: is a melanoma; is a skin melanoma
Evidence codes: IEA electronic annotation

Associated genes (11):
- Braf (B-Raf proto-oncogene, serine/threonine kinase): implicated via orthology, IEA based on BRAF (Hsa)
- Cdk4 (cyclin dependent kinase 4): implicated via orthology, IEA based on CDK4 (Hsa)
- Cdkn2a (cyclin dependent kinase inhibitor 2A): implicated via orthology, IEA based on CDKN2A (Hsa)
- Cdkn2b (cyclin dependent kinase inhibitor 2B): implicated via orthology, IEA based on CDKN2A (Hsa)
- Mc1r (melanocortin 1 receptor): implicated via orthology, IEA based on MC1R (Hsa)
- Mitf (melanogenesis associated transcription factor): implicated via orthology, IEA based on MITF (Hsa)
- Pot1a (protection of telomeres 1A): implicated via orthology, IEA based on POT1 (Hsa)
- Pot1b (protection of telomeres 1B): implicated via orthology, IEA based on POT1 (Hsa)
- Stk11 (serine/threonine kinase 11): implicated via orthology, IEA based on STK11 (Hsa)
- Tert (telomerase reverse transcriptase): implicated via orthology, IEA based on TERT (Hsa)
- Xrcc3 (X-ray repair complementing 3): implicated via orthology, IEA based on XRCC3 (Hsa)
